Organism: Homo sapiens
Source: miEAA, miRTarBase mature

microRNAs (36):
hsa-miR-4471, hsa-miR-648, hsa-miR-4710, hsa-miR-574-5p, hsa-miR-155-3p, hsa-miR-143-5p, hsa-miR-186-5p, hsa-miR-8073, hsa-miR-221-5p, hsa-miR-6887-5p, hsa-miR-6499-3p, hsa-miR-3665, hsa-miR-1205, hsa-miR-525-5p, hsa-miR-8059, hsa-miR-4686, hsa-miR-625-5p, hsa-miR-148b-3p, hsa-miR-3128, hsa-miR-1294, hsa-miR-1184, hsa-miR-657, hsa-miR-3158-5p, hsa-miR-198, hsa-miR-19b-1-5p,
hsa-miR-4668-3p, hsa-miR-520a-5p, hsa-miR-759, hsa-miR-17-3p, hsa-miR-31-5p, hsa-miR-125a-3p, hsa-miR-148a-3p, hsa-miR-3944-5p, hsa-miR-6795-5p, hsa-miR-152-3p, hsa-miR-6809-5p

microRNA set: ZDHHC6
